Gene list: AH 23848
Species: Homo sapiens
Database: Harmonizome dataset CTD Gene-Chemical Interactions
Link: http://ctdbase.org/detail.go?type=chem&acc=C046926
Set type: chemical
Association: gene-chemical associations by manual literature curation
Measurement: association by literature curation

Genes (32):
- AKT1 (AKT serine/threonine kinase 1)
- ARRB1 (arrestin beta 1)
- AXIN1 (axin 1)
- BAD (BCL2 associated agonist of cell death)
- BAX (BCL2 associated X, apoptosis regulator)
- BCL2 (BCL2 apoptosis regulator)
- BCL2L1 (BCL2 like 1)
- CASP3 (caspase 3)
- CTNNB1 (catenin beta 1)
- CYP19A1 (cytochrome P450 family 19 subfamily A member 1)
- CYP1B1 (cytochrome P450 family 1 subfamily B member 1)
- EGFR (epidermal growth factor receptor)
- EGR1 (early growth response 1)
- FOS (Fos proto-oncogene, AP-1 transcription factor subunit)
- GSK3B (glycogen synthase kinase 3 beta)
- IL1R1 (interleukin 1 receptor type 1)
- JUN (Jun proto-oncogene, AP-1 transcription factor subunit)
- MAPK1 (mitogen-activated protein kinase 1)
- MAPK3 (mitogen-activated protein kinase 3)
- MYC (MYC proto-oncogene, bHLH transcription factor)
- NFKB1 (nuclear factor kappa B subunit 1)
- NFKBIA (NFKB inhibitor alpha)
- PARP1 (poly(ADP-ribose) polymerase 1)
- PTGER2 (prostaglandin E receptor 2)
- PTGER4 (prostaglandin E receptor 4)
- PTGS2 (prostaglandin-endoperoxide synthase 2)
- RELA (RELA proto-oncogene, NF-kB subunit)
- SP1 (Sp1 transcription factor)
- SRC (SRC proto-oncogene, non-receptor tyrosine kinase)
- TCF7 (transcription factor 7)
- TCF7L2 (transcription factor 7 like 2)
- TNFRSF1A (TNF receptor superfamily member 1A)
